GO term: positive regulation of retrograde dense core granule transport
Species: Rattus norvegicus
Database: Gene Ontology annotations
Description: Any process that activates or increases the frequency, rate or extent of retrograde dense core granule transport.
Identifier: GO:1901956
Synonyms: up regulation of retrograde dense core granule transport; up-regulation of retrograde dense core granule transport; upregulation of retrograde dense core granule transport
Parent terms: is a positive regulation of vesicle transport along microtubule; is a regulation of retrograde dense core granule transport; is a positive regulation of dense core granule transport; is a positive regulation of retrograde axon cargo transport
Regulates: positively regulates retrograde neuronal dense core vesicle transport
Aspect: biological process
Evidence codes: IMP mutant phenotype

Genes annotated directly (1):
- Mecp2 (methyl CpG binding protein 2): involved in, IMP PMID:22127389
